# lens morphogenesis in camera-type eye

Organism: Sus scrofa
Source: Gene Ontology annotations
Aspect: biological process
Evidence codes: IBA biological aspect of ancestor; IEA electronic annotation; ISS sequence or structural similarity

The process in which the anatomical structures of the lens are generated and organized. The lens is a transparent structure in the eye through which light is focused onto the retina. An example of this process is found in Mus musculus.

Genes annotated directly (5):
- PROX1 (prospero homeobox 1): involved in, IEA
- PITX3 (paired like homeodomain 3): involved in, IEA
- SOX11 (SRY-box transcription factor 11): involved in, ISS; IEA
- LCTL (lactase like): involved in, IEA
- TDRD7 (tudor domain containing 7): involved in, IBA; IEA

Further genes annotated to more specific terms (5):
ATF4, EPHA2, HIPK1, HIPK2, PROX2

Identifier: GO:0002089
Synonyms: lens morphogenesis; lens morphogenesis in camera-style eye
Parent terms: is a anatomical structure morphogenesis; part of lens development in camera-type eye; part of camera-type eye morphogenesis
Child terms with annotated genes: lens induction in camera-type eye (2); lens fiber cell morphogenesis (4)
